PE(18:3(6Z,9Z,12Z)/18:4(6Z,9Z,12Z,15Z))
Homo sapiens, Harmonizome dataset HMDB Metabolites of Enzymes

Link: http://www.hmdb.ca/metabolites/HMDB09129
Set type: metabolite
Association: protein-metabolite associations by manual literature curation
Measurement: association by literature curation

Genes (42):
- ABHD4 (abhydrolase domain containing 4, N-acyl phospholipase B)
- ATP10A (ATPase phospholipid transporting 10A (putative))
- ATP10B (ATPase phospholipid transporting 10B (putative))
- ATP10D (ATPase phospholipid transporting 10D (putative))
- ATP11A (ATPase phospholipid transporting 11A)
- ATP11B (ATPase phospholipid transporting 11B (putative))
- ATP11C (ATPase phospholipid transporting 11C (ATP11C blood group))
- ATP8A1 (ATPase phospholipid transporting 8A1)
- ATP8A2 (ATPase phospholipid transporting 8A2)
- ATP8B1 (ATPase phospholipid transporting 8B1)
- ATP8B2 (ATPase phospholipid transporting 8B2)
- ATP8B3 (ATPase phospholipid transporting 8B3)
- ATP8B4 (ATPase phospholipid transporting 8B4 (putative))
- ATP9A (ATPase phospholipid transporting 9A)
- CEPT1 (choline/ethanolamine phosphotransferase 1)
- NAPEPLD (N-acyl phosphatidylethanolamine phospholipase D)
- PEBP1 (phosphatidylethanolamine binding protein 1)
- PEBP4 (phosphatidylethanolamine binding protein 4)
- PEMT (phosphatidylethanolamine N-methyltransferase)
- PISD (phosphatidylserine decarboxylase)
- PLA2G10 (phospholipase A2 group X)
- PLA2G12B (phospholipase A2 group XIIB)
- PLA2G1B (phospholipase A2 group IB)
- PLA2G2D (phospholipase A2 group IID)
- PLA2G2E (phospholipase A2 group IIE)
- PLA2G2F (phospholipase A2 group IIF)
- PLA2G3 (phospholipase A2 group III)
- PLA2G4A (phospholipase A2 group IVA)
- PLA2G4B (phospholipase A2 group IVB)
- PLA2G5 (phospholipase A2 group V)
- PLA2G6 (phospholipase A2 group VI)
- PLD1 (phospholipase D1)
- PLD2 (phospholipase D2)
- PLD3 (phospholipase D family member 3)
- PLD4 (phospholipase D family member 4)
- PLSCR1 (phospholipid scramblase 1)
- PLSCR2 (phospholipid scramblase 2)
- PLSCR3 (phospholipid scramblase 3)
- PLSCR4 (phospholipid scramblase 4)
- PLSCR5 (phospholipid scramblase family member 5)
- PLTP (phospholipid transfer protein)
- SELENOI (selenoprotein I)
